microRNA set: ABCB8
Species: Homo sapiens
Database: miEAA, miRTarBase mature

microRNAs (1):
- hsa-let-7b-5p
